# spermidine transmembrane transporter activity (GO:0015606)

Organism: Homo sapiens
Source: miEAA, GO Annotations indirect mature

microRNAs (32):
- hsa-miR-519d-5p
- hsa-miR-23a-5p
- hsa-miR-4330
- hsa-miR-3941
- hsa-miR-4291
- hsa-miR-545-3p
- hsa-miR-3940-5p
- hsa-miR-4494
- hsa-miR-4672
- hsa-miR-515-5p
- hsa-miR-4507
- hsa-miR-130b-5p
- hsa-miR-4275
- hsa-miR-6768-5p
- hsa-miR-519e-5p
- hsa-miR-124-3p
- hsa-miR-148b-3p
- hsa-miR-335-5p
- hsa-miR-6839-3p
- hsa-miR-5695
- hsa-miR-499b-5p
- hsa-miR-6856-3p
- hsa-miR-1272
- hsa-miR-466
- hsa-miR-147a
- hsa-miR-4639-3p
- hsa-miR-23b-5p
- hsa-miR-452-3p
- hsa-miR-9-5p
- hsa-miR-4687-5p
- hsa-miR-1322
- hsa-miR-4753-3p
